Dyssynergia
Homo sapiens, Human Phenotype Ontology gene annotations

A type of ataxia characterized by the impairment of the ability to smoothly perform the elements of a voluntary movement in the appropriate order and speed. With dyssynergia, a voluntary movement appears broken down into its component parts.

Identifier: HP:0010867
Parent terms: is a Ataxia

Genes with this phenotype in their diseases (1):
- ATN1 (atrophin 1): Dentatorubral pallidoluysian atrophy (ORPHA:101, frequent)
